Phenotype: resistance to chemicals: increased (menadione)
Species: Saccharomyces cerevisiae S288C
Database: Saccharomyces Genome Database phenotype annotations
Parent terms: is a resistance to chemicals: increased

Genes whose perturbation gives this phenotype (3):
- PMA1 (H(+)-exporting P2-type ATPase PMA1): overexpression, classical genetics PMID:27730338
- QDR2 (cation transporter): overexpression, classical genetics PMID:23106982
- UMP1 (Ump1p): overexpression, classical genetics PMID:16337885
